Relations of Homo sapiens C2orf42 in curated interaction databases, through Pathway Commons

C2orf42 interacts with ALAS1 (IntAct/BioGRID) [PMID 25416956]; ECT2 (BioGRID) [PMID 22990118]; HNF4A (BIND) [PMID 14988562]; HOMEZ (BioGRID) [PMID 32296183]; PAXIP1 (BioGRID) [PMID 22990118]; PPP1R13B (IntAct/BioGRID) [PMID 32296183]; PRKAB2 (IntAct/BioGRID) [PMID 32296183]; TLX3 (IntAct/BioGRID) [PMID 32296183].